PD135207
Homo sapiens, Probes & Drugs

Targets (4):
- JAK3 (Janus kinase 3): covalent; biochemical pActivity 7.25; cellular pActivity 7.25
- JAK2 (Janus kinase 2): covalent; biochemical pActivity 7.15
- TYK2 (tyrosine kinase 2): covalent; biochemical pActivity 6.75
- JAK1 (Janus kinase 1): covalent; biochemical pActivity 7.77
